Organism: Saccharomyces cerevisiae
Source: TFLink, small-scale evidence (part 2 of 2)

Targets, continued:
- HIS3: array technology/partial DNA sequence identification by hybridization,chromatin immunoprecipitation array,chromatin immunoprecipitation assay,electrophoretic mobility shift assay,experimental interaction detection,footprinting,northern blot,tag visualisation by enzyme assay [GTRD,Yeastract]; PMID 3907851, 6351059, 21184740, 23275543, 16880382, 8336737 and 16 more
- HIS4: array technology/partial DNA sequence identification by hybridization,chromatin immunoprecipitation array,chromatin immunoprecipitation assay,experimental interaction detection,footprinting,northern blot,reverse transcription pcr,tag visualisation by enzyme assay [GTRD,Yeastract]; PMID 6095062, 22195967, 21184740, 6351059, 23275543, 16880382 and 29 more
- HIS7: array technology/partial DNA sequence identification by hybridization,chromatin immunoprecipitation array,chromatin immunoprecipitation assay,electrophoretic mobility shift assay,experimental interaction detection,tag visualisation by enzyme assay [GTRD,Yeastract]; PMID 21119627, 17224918, 29628310, 19346491, 8939895, 15343339 and 10 more
- HOM2: array technology/partial DNA sequence identification by hybridization,chromatin immunoprecipitation assay,experimental interaction detection,full identification by RNA sequencing,northern blot [GTRD,Yeastract]; PMID 15843968, 1789001, 29628310, 19346491, 11390663, 30354837 and 8 more
- HSP12 (lipid-binding protein HSP12): array technology/partial DNA sequence identification by hybridization,fluorescence-activated cell sorting,full identification by RNA sequencing [Yeastract]; PMID 21119627, 26446933, 19346491, 18417611, 30354837, 16880382 and 2 more
- HSP78: array technology/partial DNA sequence identification by hybridization,chromatin immunoprecipitation array,chromatin immunoprecipitation assay,experimental interaction detection,full identification by RNA sequencing [GTRD,Yeastract]; PMID 21119627, 17224918, 15843968, 29628310, 19346491, 15343339 and 6 more
- HXK2 (hexokinase 2): array technology/partial DNA sequence identification by hybridization,experimental interaction detection [Yeastract]; PMID 15274137, 24170807, 19346491
- HYP2: array technology/partial DNA sequence identification by hybridization,experimental interaction detection [Yeastract]; PMID 15274137, 24170807, 19346491
- IFH1: array technology/partial DNA sequence identification by hybridization,western blot [Yeastract]; PMID 24170807, 15843968, 21183953, 19346491
- ILV1: array technology/partial DNA sequence identification by hybridization,chromatin immunoprecipitation array,footprinting [Yeastract]; PMID 19346491, 11390663, 15343339, 23275543, 16880382, 3464968 and 2 more
- ILV2: array technology/partial DNA sequence identification by hybridization,footprinting,northern blot [Yeastract]; PMID 3069583, 19346491, 11390663, 23275543, 16880382, 3464968 and 2 more
- ILV5: array technology/partial DNA sequence identification by hybridization,chromatin immunoprecipitation array,chromatin immunoprecipitation assay,full identification by RNA sequencing,reverse transcription pcr [GTRD,Yeastract]; PMID 12399584, 30011030, 17224918, 29628310, 19346491, 15343339 and 8 more
- ILV6: array technology/partial DNA sequence identification by hybridization,chromatin immunoprecipitation assay,experimental interaction detection [GTRD,Yeastract]; PMID 19346491, 29628310, 11390663, 23275543, 16880382, 28878244 and 4 more
- KRS1: array technology/partial DNA sequence identification by hybridization,northern blot [Yeastract]; PMID 19346491, 1505029, 23275543, 16880382, 24170807, 20233714
- LAT1 (dihydrolipoyllysine-residue acetyltransferase): array technology/partial DNA sequence identification by hybridization,experimental interaction detection [Yeastract]; PMID 21119627, 24170807, 19346491
- LEU1 (3-isopropylmalate dehydratase LEU1): array technology/partial DNA sequence identification by hybridization,chromatin immunoprecipitation array,chromatin immunoprecipitation assay,experimental interaction detection,full identification by RNA sequencing [GTRD,Yeastract]; PMID 17224918, 29628310, 19346491, 11390663, 20385592, 30354837 and 6 more
- LEU2: array technology/partial DNA sequence identification by hybridization,electrophoretic mobility shift assay,full identification by RNA sequencing [Yeastract]; PMID 15843968, 21119627, 19346491, 30354837, 20385592, 2195025 and 2 more
- LPD1: array technology/partial DNA sequence identification by hybridization,chromatin immunoprecipitation assay,electrophoretic mobility shift assay [Yeastract]; PMID 29628310, 11390663, 19346491, 23275543, 10359673, 24170807
- LYS21: array technology/partial DNA sequence identification by hybridization,chromatin immunoprecipitation assay,experimental interaction detection [GTRD,Yeastract]; PMID 15843968, 19346491, 29628310, 11390663, 20385592, 23275543 and 5 more
- LYS9: array technology/partial DNA sequence identification by hybridization,chromatin immunoprecipitation array,chromatin immunoprecipitation assay,experimental interaction detection,full identification by RNA sequencing [GTRD,Yeastract]; PMID 17224918, 29628310, 19346491, 11390663, 15343339, 30354837 and 7 more
- MAE1: array technology/partial DNA sequence identification by hybridization,chromatin immunoprecipitation assay,experimental interaction detection [GTRD,Yeastract]; PMID 21119627, 19346491, 23275543, 16880382, 15274137, 22114689 and 3 more
- MET16: array technology/partial DNA sequence identification by hybridization,chromatin immunoprecipitation array,chromatin immunoprecipitation assay,northern blot [Yeastract]; PMID 17224918, 12399584, 19346491, 11390663, 29628310, 15343339 and 5 more
- MET17: array technology/partial DNA sequence identification by hybridization,experimental interaction detection [Yeastract]; PMID 15843968, 19346491, 11390663, 20385592, 15274137, 24170807 and 1 more
- MET22: array technology/partial DNA sequence identification by hybridization,chromatin immunoprecipitation array,chromatin immunoprecipitation assay,experimental interaction detection,northern blot [GTRD,Yeastract]; PMID 16352596, 12399584, 21119627, 17224918, 29628310, 19346491 and 11 more
- MET3: array technology/partial DNA sequence identification by hybridization,northern blot [Yeastract]; PMID 19346491, 11390663, 15948949, 23275543, 24170807
- MET6: array technology/partial DNA sequence identification by hybridization,chromatin immunoprecipitation assay,northern blot,reverse transcription pcr [GTRD,Yeastract]; PMID 30011030, 1789001, 15948949, 19346491, 22114689, 27924024 and 1 more
- PAA1: array technology/partial DNA sequence identification by hybridization,experimental interaction detection [Yeastract]; PMID 24170807, 15274137, 16880382, 19346491
- PDA1: array technology/partial DNA sequence identification by hybridization,experimental interaction detection [Yeastract]; PMID 21119627, 24170807, 19346491
- PDB1: array technology/partial DNA sequence identification by hybridization,experimental interaction detection [Yeastract]; PMID 21119627, 24170807, 19346491
- PDC1: array technology/partial DNA sequence identification by hybridization,experimental interaction detection,full identification by RNA sequencing [Yeastract]; PMID 19346491, 30354837, 23275543, 15274137, 24170807
- PFK2: array technology/partial DNA sequence identification by hybridization,experimental interaction detection [Yeastract]; PMID 15274137, 24170807, 19346491
- PHM8: array technology/partial DNA sequence identification by hybridization,chromatin immunoprecipitation assay,electrophoretic mobility shift assay [Yeastract]; PMID 21119627, 19346491, 29628310, 26979516, 24170807
- PHO11: array technology/partial DNA sequence identification by hybridization,western blot [Yeastract]; PMID 21119627, 19346491, 20385592, 24170807, 1639254
- PHO5: array technology/partial DNA sequence identification by hybridization,western blot [Yeastract]; PMID 1639254, 20385592, 24170807, 19346491
- PRO1 (glutamate 5-kinase): array technology/partial DNA sequence identification by hybridization,northern blot [Yeastract]; PMID 1350780, 24170807, 19346491
- PSA1: array technology/partial DNA sequence identification by hybridization,full identification by RNA sequencing,northern blot [Yeastract]; PMID 30354837, 15843968, 24170807, 19346491
- QDR2: array technology/partial DNA sequence identification by hybridization,full identification by RNA sequencing,northern blot [Yeastract]; PMID 19346491, 30354837, 24170807, 17189489, 20233714
- QDR3: array technology/partial DNA sequence identification by hybridization,chromatin immunoprecipitation array,chromatin immunoprecipitation assay,tag visualisation by enzyme assay [GTRD,Yeastract]; PMID 21148207, 12399584, 17224918, 19346491, 29628310, 15343339 and 6 more
- RAM2: array technology/partial DNA sequence identification by hybridization,experimental interaction detection [Yeastract]; PMID 15274137, 24170807, 19346491
- RAS2: array technology/partial DNA sequence identification by hybridization,experimental interaction detection,full identification by RNA sequencing [Yeastract]; PMID 30354837, 15274137, 24170807, 19346491
- RIO1 (protein kinase RIO1): array technology/partial DNA sequence identification by hybridization,chromatin immunoprecipitation assay,quantitative reverse transcription pcr [GTRD,Yeastract]; PMID 30011030, 27924024, 24170807, 19346491
- RPC37: array technology/partial DNA sequence identification by hybridization,experimental interaction detection [Yeastract]; PMID 15274137, 24170807, 19346491
- RPL7B: full identification by RNA sequencing,reverse transcription pcr [Yeastract]; PMID 30011030, 24170807, 30354837
- RPS3: array technology/partial DNA sequence identification by hybridization,chromatin immunoprecipitation assay,tag visualisation by enzyme assay [Yeastract]; PMID 19853675, 19346491, 24170807, 21183953, 20233714
- SAM4: array technology/partial DNA sequence identification by hybridization,chromatin immunoprecipitation array,chromatin immunoprecipitation assay,experimental interaction detection [GTRD,Yeastract]; PMID 17224918, 19346491, 29628310, 15343339, 23275543, 15274137 and 3 more
- SDH1: array technology/partial DNA sequence identification by hybridization,reverse transcription pcr [Yeastract]; PMID 18417611, 21119627, 24170807, 19346491
- SDL1: array technology/partial DNA sequence identification by hybridization,reverse transcription pcr [Yeastract]; PMID 18417611, 21119627, 24170807, 19346491
- SDS22: array technology/partial DNA sequence identification by hybridization,chromatin immunoprecipitation assay,experimental interaction detection [GTRD,Yeastract]; PMID 19346491, 20385592, 15274137, 27924024, 24170807
- SER1: array technology/partial DNA sequence identification by hybridization,experimental interaction detection,footprinting [Yeastract]; PMID 19346491, 11390663, 7553933, 23275543, 16880382, 15274137 and 1 more
- SER3: array technology/partial DNA sequence identification by hybridization,reverse transcription pcr [Yeastract]; PMID 30011030, 21119627, 19346491, 11390663, 23275543, 24170807
- SFP1: array technology/partial DNA sequence identification by hybridization,western blot [Yeastract]; PMID 24170807, 21183953, 19346491
- SNZ1: array technology/partial DNA sequence identification by hybridization,chromatin immunoprecipitation array,chromatin immunoprecipitation assay,experimental interaction detection,full identification by RNA sequencing,reverse transcription pcr,tag visualisation by enzyme assay [GTRD,Yeastract]; PMID 30011030, 15843968, 29628310, 19346491, 11390663, 15343339 and 9 more
- SOR1: array technology/partial DNA sequence identification by hybridization,reverse transcription pcr [Yeastract]; PMID 18417611, 21119627, 24170807, 19346491
- SPE3: array technology/partial DNA sequence identification by hybridization,experimental interaction detection [Yeastract]; PMID 15274137, 24170807, 19346491
- STR3: array technology/partial DNA sequence identification by hybridization,chromatin immunoprecipitation array,chromatin immunoprecipitation assay,reverse transcription pcr [GTRD,Yeastract]; PMID 17224918, 19346491, 29628310, 18417611, 15343339, 23275543 and 5 more
- SUL2: array technology/partial DNA sequence identification by hybridization,reverse transcription pcr [Yeastract]; PMID 30011030, 19346491, 11390663, 16880382, 24170807, 20233714
- TDH3: array technology/partial DNA sequence identification by hybridization,chromatin immunoprecipitation array,chromatin immunoprecipitation assay,experimental interaction detection,full identification by RNA sequencing [GTRD,Yeastract]; PMID 17224918, 19346491, 20385592, 30354837, 23275543, 28878244 and 3 more
- THR4: array technology/partial DNA sequence identification by hybridization,chromatin immunoprecipitation array,chromatin immunoprecipitation assay,experimental interaction detection [GTRD,Yeastract]; PMID 17224918, 19346491, 29628310, 11390663, 15343339, 23275543 and 5 more
- TMT1: array technology/partial DNA sequence identification by hybridization,chromatin immunoprecipitation array,chromatin immunoprecipitation assay,enzymatic study,full identification by RNA sequencing [GTRD,Yeastract]; PMID 21119627, 17224918, 15843968, 29628310, 19346491, 15343339 and 8 more
- TPI1 (triose-phosphate isomerase TPI1): array technology/partial DNA sequence identification by hybridization,experimental interaction detection,full identification by RNA sequencing [Yeastract]; PMID 30354837, 15274137, 24170807, 19346491
- TPO1: array technology/partial DNA sequence identification by hybridization,full identification by RNA sequencing,reverse transcription pcr [Yeastract]; PMID 30354837, 19346491, 24170807, 28409382
- TRP3: array technology/partial DNA sequence identification by hybridization,chromatin immunoprecipitation array,chromatin immunoprecipitation assay,northern blot,primer extension assay [GTRD,Yeastract]; PMID 17224918, 16314536, 29628310, 19346491, 11390663, 15343339 and 8 more
- TRP4: array technology/partial DNA sequence identification by hybridization,chromatin immunoprecipitation array,chromatin immunoprecipitation assay,footprinting,northern blot [GTRD,Yeastract]; PMID 17224918, 19346491, 29628310, 11390663, 15343339, 23275543 and 6 more
- TRP5 (tryptophan synthase TRP5): array technology/partial DNA sequence identification by hybridization,chromatin immunoprecipitation array,chromatin immunoprecipitation assay,experimental interaction detection,tag visualisation by enzyme assay [GTRD,Yeastract]; PMID 17224918, 19346491, 29628310, 11390663, 23275543, 16880382 and 6 more
- UBC13: array technology/partial DNA sequence identification by hybridization,experimental interaction detection,full identification by RNA sequencing [Yeastract]; PMID 19346491, 30354837, 15274137, 24170807, 20233714
- UGA1: array technology/partial DNA sequence identification by hybridization,tag visualisation by enzyme assay [Yeastract]; PMID 20233714, 24170807, 19346491
- UGA3: array technology/partial DNA sequence identification by hybridization,chromatin immunoprecipitation array,chromatin immunoprecipitation assay,northern blot,tag visualisation by enzyme assay [GTRD,Yeastract]; PMID 12399584, 17224918, 15843968, 19346491, 16553884, 29628310 and 6 more
- URA1: array technology/partial DNA sequence identification by hybridization,northern blot [Yeastract]; PMID 20385592, 19346491, 24170807, 15948949
- VMR1: array technology/partial DNA sequence identification by hybridization,tag visualisation by enzyme assay [Yeastract]; PMID 20846144, 21119627, 24170807, 19346491
- WTM1 (transcriptional modulator): array technology/partial DNA sequence identification by hybridization,chromatin immunoprecipitation array,experimental interaction detection,full identification by RNA sequencing [Yeastract]; PMID 17224918, 19346491, 30354837, 15274137, 24170807
- YBT1: array technology/partial DNA sequence identification by hybridization,chromatin immunoprecipitation array,chromatin immunoprecipitation assay,northern blot [GTRD,Yeastract]; PMID 17224918, 19346491, 29628310, 11390663, 28912343, 20385592 and 7 more
- YDR341C: array technology/partial DNA sequence identification by hybridization,chromatin immunoprecipitation array,chromatin immunoprecipitation assay,experimental interaction detection [GTRD,Yeastract]; PMID 12399584, 17224918, 29628310, 19346491, 15343339, 23275543 and 7 more
- YHB1: array technology/partial DNA sequence identification by hybridization,experimental interaction detection [Yeastract]; PMID 15274137, 24170807, 19346491
- YOR1: array technology/partial DNA sequence identification by hybridization,chromatin immunoprecipitation assay,reverse transcription pcr [Yeastract]; PMID 21119627, 19346491, 18417611, 29628310, 24170807
- ZUO1: array technology/partial DNA sequence identification by hybridization,northern blot [Yeastract]; PMID 15843968, 20385592, 24170807, 19346491

Transcription factor: GCN4 (amino acid starvation-responsive transcription factor GCN4)
